Organism: Mus musculus
Source: MSigDB 2026.2.Mm, GO molecular function

Members (95):
- Adrb1 (adrenergic receptor, beta 1)
- Anxa9 (annexin A9)
- Chrm1 (cholinergic receptor, muscarinic 1, CNS)
- Chrm2 (cholinergic receptor, muscarinic 2, cardiac)
- Chrm3 (cholinergic receptor, muscarinic 3, cardiac)
- Chrm4 (cholinergic receptor, muscarinic 4)
- Chrm5 (cholinergic receptor, muscarinic 5)
- Chrna1 (cholinergic receptor nicotinic alpha 1 subunit)
- Chrna10 (cholinergic receptor, nicotinic, alpha polypeptide 10)
- Chrna2 (cholinergic receptor nicotinic alpha 2 subunit)
- Chrna3 (cholinergic receptor, nicotinic, alpha polypeptide 3)
- Chrna4 (cholinergic receptor, nicotinic, alpha polypeptide 4)
- Chrna5 (cholinergic receptor, nicotinic, alpha polypeptide 5)
- Chrna6 (cholinergic receptor, nicotinic, alpha polypeptide 6)
- Chrna7 (cholinergic receptor, nicotinic, alpha polypeptide 7)
- Chrna9 (cholinergic receptor, nicotinic, alpha polypeptide 9)
- Chrnb1 (cholinergic receptor nicotinic beta 1 subunit)
- Chrnb2 (cholinergic receptor nicotinic beta 2 subunit)
- Chrnb3 (cholinergic receptor, nicotinic, beta polypeptide 3)
- Chrnb4 (cholinergic receptor, nicotinic, beta polypeptide 4)
- Chrnd (cholinergic receptor, nicotinic, delta polypeptide)
- Chrne (cholinergic receptor, nicotinic, epsilon polypeptide)
- Chrng (cholinergic receptor, nicotinic, gamma polypeptide)
- Drd1 (dopamine receptor D1)
- Drd2 (dopamine receptor D2)
- Drd3 (dopamine receptor D3)
- Drd4 (dopamine receptor D4)
- Drd5 (dopamine receptor D5)
- Gabbr1 (gamma-aminobutyric acid type B receptor subunit 1)
- Gabra1 (gamma-aminobutyric acid type A receptor subunit alpha 1)
- Gabra2 (gamma-aminobutyric acid type A receptor subunit alpha 2)
- Gabra3 (gamma-aminobutyric acid type A receptor subunit alpha 3)
- Gabra4 (gamma-aminobutyric acid type A receptor subunit alpha 4)
- Gabra5 (gamma-aminobutyric acid type A receptor subunit alpha 5)
- Gabra6 (gamma-aminobutyric acid type A receptor subunit alpha 6)
- Gabrb1 (gamma-aminobutyric acid type A receptor subunit beta 1)
- Gabrb2 (gamma-aminobutyric acid type A receptor subunit beta 2)
- Gabrb3 (GABRB3, gamma-aminobutyric acid type A receptor subunit beta 3)
- Gabrd (gamma-aminobutyric acid (GABA) A receptor, subunit delta)
- Gabre (gamma-aminobutyric acid (GABA) A receptor, subunit epsilon)
- Gabrg1 (gamma-aminobutyric acid type A receptor subunit gamma 1)
- Gabrg2 (gamma-aminobutyric acid type A receptor, subunit gamma 2)
- Gabrg3 (gamma-aminobutyric acid type A receptor, subunit gamma 3)
- Gabrp (gamma-aminobutyric acid type A receptor subunit pi)
- Gabrq (gamma-aminobutyric acid type A receptor subunit theta)
- Gabrr1 (gamma-aminobutyric acid type A receptor subunit rho 1)
- Gabrr2 (gamma-aminobutyric acid type A receptor subunit rho 2)
- Gabrr3 (gamma-aminobutyric acid type A receptor subunit rho 3)
- Glra1 (glycine receptor, alpha 1 subunit)
- Glra2 (glycine receptor, alpha 2 subunit)
- Glra3 (glycine receptor, alpha 3 subunit)
- Glra4 (glycine receptor, alpha 4 subunit)
- Glrb (glycine receptor, beta subunit)
- Gpr158 (G protein-coupled receptor 158)
- Gria1 (glutamate receptor, ionotropic, AMPA1 (alpha 1))
- Gria2 (glutamate receptor, ionotropic, AMPA2 (alpha 2))
- Gria3 (glutamate receptor, ionotropic, AMPA3 (alpha 3))
- Gria4 (glutamate receptor, ionotropic, AMPA4 (alpha 4))
- Grid1 (glutamate receptor, ionotropic, delta 1)
- Grid2 (glutamate receptor, ionotropic, delta 2)
- Grik1 (glutamate receptor, ionotropic, kainate 1)
- Grik2 (glutamate receptor, ionotropic, kainate 2 (beta 2))
- Grik3 (glutamate receptor, ionotropic, kainate 3)
- Grik4 (glutamate receptor, ionotropic, kainate 4)
- Grik5 (glutamate receptor, ionotropic, kainate 5 (gamma 2))
- Grin1 (glutamate receptor, ionotropic, NMDA1 (zeta 1))
- Grin2a (glutamate receptor, ionotropic, NMDA2A (epsilon 1))
- Grin2b (glutamate receptor, ionotropic, NMDA2B (epsilon 2))
- Grin2c (glutamate receptor, ionotropic, NMDA2C (epsilon 3))
- Grin2d (glutamate receptor, ionotropic, NMDA2D (epsilon 4))
- Grin3a (glutamate receptor ionotropic, NMDA3A)
- Grin3b (glutamate receptor, ionotropic, NMDA3B)
- Grm1 (glutamate receptor, metabotropic 1)
- Hrh2 (histamine receptor H2)
- Hrh3 (histamine receptor H3)
- Hrh4 (histamine receptor H4)
- Htr1a (5-hydroxytryptamine (serotonin) receptor 1A)
- Htr1b (5-hydroxytryptamine (serotonin) receptor 1B)
- Htr1d (5-hydroxytryptamine (serotonin) receptor 1D)
- Htr1f (5-hydroxytryptamine (serotonin) receptor 1F)
- Htr2a (5-hydroxytryptamine (serotonin) receptor 2A)
- Htr2b (5-hydroxytryptamine (serotonin) receptor 2B)
- Htr2c (5-hydroxytryptamine (serotonin) receptor 2C)
- Htr3a (5-hydroxytryptamine (serotonin) receptor 3A)
- Htr3b (5-hydroxytryptamine (serotonin) receptor 3B)
- Htr4 (5 hydroxytryptamine (serotonin) receptor 4)
- Htr5a (5-hydroxytryptamine (serotonin) receptor 5A)
- Htr5b (5-hydroxytryptamine (serotonin) receptor 5B)
- Htr6 (5-hydroxytryptamine (serotonin) receptor 6)
- Htr7 (5-hydroxytryptamine (serotonin) receptor 7)
- Kctd12 (potassium channel tetramerisation domain containing 12)
- Kctd12b (potassium channel tetramerisation domain containing 12b)
- Kctd16 (potassium channel tetramerisation domain containing 16)
- Kctd8 (potassium channel tetramerisation domain containing 8)
- Tspo (translocator protein)

Gene set: GOMF_NEUROTRANSMITTER_RECEPTOR_ACTIVITY
neurotransmitter receptor activity
Exact source: GO:0030594
